Transcription factor: ZNF653 (zinc finger protein 653)
Species: Homo sapiens
Database: ChEA3 tissue library, urinary
Content: genes co-expressed with the factor in samples of this tissue

Co-expressed genes (300):
SUGP1, CCDC61, XAB2, ZNF777, NT5M, CNOT3, MAP7D1, FXR2, NAA80, RCE1, DCAF15, OTUD5, MED25, TMEM39B, ZNF414, PEX14, CSNK1G2, OTUB1, CCDC124, SCYL1, TFPT, HSPBP1, ZNF77, CCDC22, AUP1,
EVI5L, SGF29, MAP2K7, FZR1, MEN1, KLC2, UBE2M, SART1, KAT5, AKAP8, ZNF513, CLASRP, BEGAIN, RFX1, PCIF1, PAF1, DYRK1B, CTD-2026G22.1, MARK2, SIRT6, SMARCA4, RNF25, COASY, FBRS, SF3B2,
HNRNPUL2-BSCL2, PTPN23, GMEB2, PPP1R3F, LENG1, GIT1, UBE2J2, TBC1D22B, ZNF833P, CEP131, COPE, INTS9, PRCC, AXIN1, PIAS4, ZNF775, ZBTB17, GNB2, NOC4L, ZFPM1, FBRSL1, ZMYND15, REXO1, C2CD2L, U2AF2,
GET3, CNNM3, GKAP1, ANKRD13B, RNF44, RNF126, MON1A, HMG20B, ATN1, RP11-80H5.5, CPSF1, ZNF335, KCTD17, DOLPP1, PMF1-BGLAP, HSF1, ARFIP2, NRF1, RAVER1, LSM14B, SRRT, MAST2, DDX41, NFYC, CACTIN,
CRTC2, ZNF579, TARBP2, ZNF384, ARHGAP39, RNF31, RP11-630H24.3, GPR137, TRIM3, ATXN7L2, RP5-1114G22.1, HDAC5, MLLT1, SLC4A3, AP2A1, RP11-356K22.1, SLC25A22, CDK11B, SAXO4, ELOCP10, ELOCP34, AC005042.1, AC006499.9, AC008622.1, AC008641.1,
AC010518.3, AC011380.1, AC012363.1, AC015818.6, AC016734.1, AC018902.1, AC022210.1, AC026449.1, AC055866.1, AC069499.1, AC073130.2, AC087499.8, AC096649.1, AC104581.1, AC105009.1, AC126407.1, AL135842.1, AL138751.1, AL158839.1, AL162426.1, AL356135.1, AP001888.1, CH17-184J24.2, CH17-184J24.3, CH17-184J24.4,
CH17-220P3.1, CH17-220P3.2, CH17-220P3.3, CR759815.1, CR847794.1, CT476828.1, CT476828.10, CT476828.12, CT476828.13, CT476828.14, CT476828.16, CT476828.17, CT476828.18, CT476828.19, CT476828.2, CT476828.23, CT476828.24, CT476828.25, CT476828.3, CT476828.4, CT476828.6, CT476828.9, CTD-3216D2.4, DASS-397D15.4, GU182339.6,
GU182354.3, GU182358.3, IGHD1-1, IGHD1-14, IGHD1-20, IGHD1-26, IGHD1-7, IGHD1OR15-1A, IGHD1OR15-1B, IGHD2-21, IGHD2-8, IGHD4-11, IGHD4-17, IGHD4-23, IGHD4-4, IGHD4OR15-4A, IGHD4OR15-4B, IGHD5-12, IGHD5-18, IGHD5-24, IGHD5-5, IGHD5OR15-5A, IGHD5OR15-5B, IGHD6-13, IGHD6-19,
IGHD6-25, IGHD6-6, IGHD7-27, IGHV1OR16-2, IGHVIII-22-2, NMTRS-TGA3-1, OFD1P13Y, RP1-66C13.2, RP11-144A16.5, RP11-145M9.2, RP11-157B13.10, RP11-23E10.5, RP11-324E6.8, RP11-32B5.4, RP11-432M8.4, RP11-467N20.8, RP11-483E23.12, RP11-536P16.11, RP11-733D4.2, RP6-166C19.17, RP6-166C19.18, RP6-166C19.20, RP6-166C19.23, SPDYE13, TRBD1,
TRDD1, TRDD2, TRDD3, TSPY16P, USP9YP24, WI2-1043J20.1, XXBAC-BCX105G6.11, MTND1P12, RP11-450H5.3, GU182353.5, ELOCP12, ELOCP6, RP11-552E4.4, IGHVIII-5-1, RP11-932O9.3, RP11-1437A8.7, RP11-23E10.7, CDY8P, RP11-100N3.2, RP11-390C19.1, AF196972.10, IGHVII-65-1, RP1-91N13.1, RAB9AP2, RAB9AP5,
RP11-395E19.5, RAD23A, RP11-147B8.3, RP11-1437A8.2, RP11-366N18.5, AC007322.5, USP9YP12, IGHVII-62-1, USP9YP11, IDH3G, GU182354.5, LINC03052, RP11-762I7.5, AC063956.1, AC063956.2, CH17-184J24.5, DNTTIP1, SRF, USP9YP30, GU182339.12, GU182347.12, USP9YP27, RP11-586K12.7, REXO1L10P, NDUFS5P6,
IGHVIII-25-1, CH17-223I5.10, RPS29P28, RP11-507A3.1, RP11-373F14.1, TOR2A, IGKV3D-34, AC010086.5, RP11-790L1.3, GXYLT1P1, IGHVIII-5-2, RP11-17E15.1, RP11-726G23.6, TRDJ1, CCDC102A, CTB-50L17.10, RP11-564H18.1, TEX28P1, TEX28P2, RP11-19P22.3, RP11-313I2.8, RP11-716D19.1, ELOCP13, ELOCP35, CTD-2533K21.2
